Gene list: regulation of intracellular pH (GO:0051453)
Species: Caenorhabditis elegans
Database: WormEnrichr library GO Biological Process GeneRIF Predicted zscore
Set type: genes predicted for the term from their co-expression with genes already linked to it

Genes (200):
aat-5, abts-3, aex-3, amt-3, arcp-1, atln-2, B0198.3, bam-2, bug-1, C03H5.6, C24A8.6, C26D10.6, C34F6.10, cab-1, camt-1, ccb-1, cdka-1, cest-19, cfi-1, cha-1, ckr-2, clh-2, clip-1, cpna-5, daf-5,
dgk-1, dgk-3, dgk-5, DH11.5, dlk-1, dmsr-1, dmsr-8, dnbp-1, dop-2, dop-5, dyc-1, dyn-1, eat-4, egl-10, egl-19, egl-2, egl-21, egl-44, egl-8, F10E7.9, F21D12.3, F28C1.3, F28E10.1, F32B5.7, F54G2.1,
fmil-1, frm-3, frm-8, gap-1, gar-2, gbb-1, gfrl-1, glc-3, gpa-7, gpb-1, gpcp-1, grk-2, H10E21.5, H11E01.3, hda-4, hif-1, hlh-30, ida-1, ilcr-1, inx-1, jac-1, jip-1, jnk-1, jph-1, K05F1.6,
K09F5.6, kcc-2, kcnl-1, kin-1, kin-2, kin-29, klp-4, kvs-3, lad-2, lec-3, lev-10, lfi-1, lgc-39, lgc-56, lim-9, lin-14, lin-2, lin-59, M02E1.1, M03C11.1, marc-5, mfsd-6, mgl-2, mgl-3, mig-39,
miz-1, mpz-1, nca-2, ncs-2, ncx-2, ncx-4, ndrr-2, nep-11, nep-21, nep-26, nfki-1, nhr-1, nhr-157, nhr-88, nlg-1, nlp-14, nlr-1, nrsn-1, nrx-1, nssp-70, olrn-1, pde-1, pde-3, pde-4, pdfr-1,
pghm-1, pitp-1, pkc-1, plc-1, pll-1, plx-2, prhg-1, ptl-1, ptp-1, ptp-3, qui-1, R04E5.8, rab-3, rbf-1, rgs-6, rhgf-1, rimb-1, rpy-1, sad-1, saeg-1, seb-3, sem-4, sipa-1, slo-1, slo-2,
sma-9, sul-2, syd-1, T12A7.2, T28D6.4, T28D6.5, tax-6, tbc-8, tmc-1, toe-4, tom-1, tpa-1, trk-1, trp-2, tub-2, twk-2, ubc-17, unc-1, unc-10, unc-103, unc-104, unc-13, unc-14, unc-16, unc-18,
unc-2, unc-31, unc-36, unc-41, unc-43, unc-49, unc-51, unc-53, unc-64, unc-7, unc-73, unc-77, unc-79, unc-80, unc-9, W06H8.6, xbx-5, Y43F8C.3, Y54G2A.26, Y64G10A.7, zag-1, ZC581.9, zfh-2, zfp-1, zoo-1
